Organism: Homo sapiens
Source: Harmonizome dataset HMDB Metabolites of Enzymes
Set type: metabolite
Association: protein-metabolite associations by manual literature curation
Measurement: association by literature curation

Genes (26):
PNPLA2, PNLIPRP3, PNPLA4, MTTP, CES1, MOGAT1, DGAT2, PNLIPRP1, PNLIPRP2, PLB1, CEL, MGLL, PLIN4, LIPC, P4HB, LIPF, APOC2, GPAT3, LPL, MOGAT3, PNLIP, DGAT1, PNPLA3, LIPG, MOGAT2,
LIPE

Gene list: TG(18:3(9Z,12Z,15Z)/16:0/18:3(9Z,12Z,15Z))[iso3]
Link: http://www.hmdb.ca/metabolites/HMDB10499
